Relations of Homo sapiens CLDN19 in curated interaction databases, through Pathway Commons

CLDN19 interacts with AQP6 (IntAct/BioGRID) [PMID 32296183]; AQP9 (IntAct/BioGRID) [PMID 32296183]; BCL2L13 (IntAct/BioGRID) [PMID 32296183]; BIK (IntAct/BioGRID) [PMID 32296183]; BSCL2 (IntAct/BioGRID) [PMID 32296183]; BTN2A1 (IntAct/BioGRID) [PMID 32296183]; CD200R1 (IntAct/BioGRID) [PMID 32296183]; CD53 (IntAct/BioGRID) [PMID 32296183]; CD74 (IntAct/BioGRID) [PMID 32296183]; CLDN16 (IntAct/DIP) [PMID 19706394, 22373575]; CLDN18 (IntAct/DIP) [PMID 19706394]; CLEC14A (IntAct/BioGRID) [PMID 32296183]; CLEC2D (IntAct/BioGRID) [PMID 32296183]; CLRN1 (IntAct/BioGRID) [PMID 32296183]; CREB3 (IntAct/BioGRID) [PMID 25910212]; CXCR3 (IntAct/BioGRID) [PMID 32296183]; CYSRT1 (IntAct/BioGRID) [PMID 32296183]; EBP (BioGRID) [PMID 33961781]; ERGIC3 (IntAct/BioGRID) [PMID 32296183]; FAM209A (IntAct/BioGRID) [PMID 32296183]; FCGR1A (IntAct/BioGRID) [PMID 32296183]; FCGRT (IntAct/BioGRID) [PMID 32296183]; FKBP7 (IntAct/BioGRID) [PMID 32296183]; FNDC9 (IntAct/BioGRID) [PMID 32296183]; GGT7 (IntAct/BioGRID) [PMID 32296183].
CLDN19 interacts with GJA8 (IntAct/BioGRID) [PMID 32296183]; GORAB (IntAct/BioGRID) [PMID 32296183]; GPR161 (IntAct/BioGRID) [PMID 32296183]; GPX8 (IntAct/BioGRID) [PMID 32296183]; HSD17B13 (IntAct/BioGRID) [PMID 32296183]; ICAM3 (IntAct/BioGRID) [PMID 32296183]; IFNGR2 (IntAct/BioGRID) [PMID 32296183]; IGSF8 (BioGRID) [PMID 33961781]; IL3RA (IntAct/BioGRID) [PMID 32296183]; KEL (IntAct/BioGRID) [PMID 32296183]; KIR2DL3 (IntAct/BioGRID) [PMID 32296183]; KRT31 (IntAct/BioGRID) [PMID 32296183]; KRT34 (IntAct/BioGRID) [PMID 32296183]; LAPTM5 (IntAct/BioGRID) [PMID 32296183]; LRRC25 (IntAct/BioGRID) [PMID 32296183]; LRRC4C (IntAct/BioGRID) [PMID 32296183]; MFF (IntAct/BioGRID) [PMID 32296183]; MS4A14 (IntAct/BioGRID) [PMID 32296183]; MS4A4A (IntAct/BioGRID) [PMID 32296183]; MUC1 (IntAct/BioGRID) [PMID 32296183]; PDZK1IP1 (IntAct/BioGRID) [PMID 32296183]; PKD2L1 (IntAct/BioGRID) [PMID 25910212]; PLEKHB2 (IntAct/BioGRID) [PMID 32296183]; PVR (IntAct/BioGRID) [PMID 32296183]; RAD23A (BioGRID) [PMID 33961781].
CLDN19 interacts with SAR1A (IntAct/BioGRID) [PMID 32296183]; SCARB2 (IntAct/BioGRID) [PMID 32296183]; SGPL1 (IntAct/BioGRID) [PMID 32296183]; SLAMF6 (IntAct/BioGRID) [PMID 32296183]; SLC10A1 (IntAct/BioGRID) [PMID 32296183]; SLC35C2 (IntAct/BioGRID) [PMID 32296183]; SPACA1 (IntAct/BioGRID) [PMID 32296183]; SRPK2 (IntAct/BioGRID) [PMID 23602568]; STIM1 (BioGRID) [PMID 33961781]; STOM (IntAct/BioGRID) [PMID 32296183]; STOML3 (IntAct/BioGRID) [PMID 32296183]; SUSD3 (IntAct/BioGRID) [PMID 32296183]; SYNE4 (IntAct/BioGRID) [PMID 32296183]; TM4SF18 (IntAct/BioGRID) [PMID 32296183]; TMEM106C (IntAct/BioGRID) [PMID 32296183]; TMEM248 (IntAct/BioGRID) [PMID 32296183]; TMEM52B (IntAct/BioGRID) [PMID 32296183]; TMEM80 (IntAct/BioGRID) [PMID 32296183]; TNFSF14 (IntAct/BioGRID) [PMID 32296183].